Gene list: MP_ABNORMAL_MIDFACE_MORPHOLOGY
Species: Mus musculus
Database: MSigDB 2026.2.Mm, Mammalian Phenotype Ontology
Description: any structural anomaly of the midface region which extends, superiorly, from the inferior orbital margin to, inferiorly, the level of nasal base; it is formed by the maxilla (upper jaw) and zygoma and cheeks and malar region; traditionally, the nose and premaxilla are not included in the midface
Exact source: MP:0030095

Members (31):
Ryk Hcfc1 Ift27 Cdk13 Tgif1 Six1 Fgfrl1 Nipbl Nosip Frem1 Fgf9 Bcl11b Gas1 Fgfr1 Grhl2 Nubp2 E330023G01Rik Wdr11 Arl6 Pak1ip1 Fgfr2 Ednra Hoxb1 Col2a1 Alx1
Med13l Eya1 Vax1 Ror2 Pibf1 Fgfr3
